Organism: Homo sapiens
Source: Enrichr library PheWeb 2019
Set type: genes mapped to variants associated with a trait
Resource: http://pheweb.sph.umich.edu/

Genes (24):
RBFOX1 BRS3 CCDC102B COLGALT1 SHLD1 TENM2 XKR3 ECHDC3 DAOA MAP7D3 FOXP1 FZD2 SHOC2 TMEM8B SYT3 DGKB TUBA3C TMEM163 PKHD1 C19orf81 FAT4 SHANK2 METTL2B TRAPPC9

Gene set: Heart valve disorders
